# Enlarged Sebaceous Gland MP:0000652

Organism: Mus musculus
Source: Enrichr library MGI Mammalian Phenotype Level 4 2024
Set type: genes associated with a phenotype
Resource: http://www.informatics.jax.org/

Genes (18):
- Cers4 (ceramide synthase 4)
- Krt71 (keratin 71)
- Sox21 (SRY (sex determining region Y)-box 21)
- Barx2 (BarH-like homeobox 2)
- Ercc2 (excision repair cross-complementing rodent repair deficiency, complementation group 2)
- Cbs (cystathionine beta-synthase)
- Krt10 (keratin 10)
- Gjb6 (gap junction protein, beta 6)
- Acer1 (alkaline ceramidase 1)
- Ctsl (cathepsin L)
- Zdhhc21 (zinc finger, DHHC domain containing 21)
- Elovl3 (ELOVL fatty acid elongase 3)
- Sp6 (trans-acting transcription factor 6)
- Fa2h (fatty acid 2-hydroxylase)
- Krt25 (keratin 25)
- Krt76 (keratin 76)
- Rhbdf2 (rhomboid 5 homolog 2)
- Kdm4c (lysine (K)-specific demethylase 4C)
